# developmental and epileptic encephalopathy 82

Organism: Homo sapiens
Source: Rat Genome Database disease ontology annotations
Evidence codes: IAGP association of genotype and phenotype

A developmental and epileptic encephalopathy characterized by onset of seizures in the first year of life, hypotonia, feeding difficulties, severely impaired intellectual development, and global developmental delay that has material basis in homozygous or compound heterozygous mutation in the GOT2 gene on chromosome 16q21.

Genes annotated directly (1):
- GOT2 (glutamic-oxaloacetic transaminase 2): IAGP from OMIM; IAGP from ClinVar PMID:25741868; IAGP from ClinVar PMID:28492532

Identifier: DOID:0080715
Synonyms: DEE82; deficiency of mitochondrial glutamate oxaloacetate transaminase; early infantile epileptic encephalopathy 82; EIEE82; GOT2 deficiency; GOT2-RELATED CONDITION
Parent terms: is a early infantile epileptic encephalopathy; is a autosomal recessive disease; is a developmental and epileptic encephalopathy
